Organism: Bos taurus
Source: Gene Ontology annotations
Aspect: molecular function
Evidence codes: IEA electronic annotation; ISS sequence or structural similarity

Genes annotated directly (1):
- RLIG1: enables, IEA; ISS

GO term: RNA ligase (ATP) activity
Catalysis of the reaction: ATP + (ribonucleotide)n-3'-hydroxyl + 5'-phospho-(ribonucleotide)m = (ribonucleotide)n+m + AMP + diphosphate.
Identifier: GO:0003972
Parent terms: is a RNA ligase activity
